Organism: Homo sapiens
Source: miEAA, GO Annotations indirect mature

microRNAs (773):
hsa-let-7a-2-3p, hsa-let-7a-3p, hsa-let-7a-5p, hsa-let-7b-3p, hsa-let-7b-5p, hsa-let-7c-3p, hsa-let-7c-5p, hsa-let-7d-5p, hsa-let-7e-5p, hsa-let-7f-1-3p, hsa-let-7f-2-3p, hsa-let-7f-5p, hsa-let-7g-3p, hsa-let-7g-5p, hsa-let-7i-5p, hsa-miR-1-3p, hsa-miR-100-5p, hsa-miR-101-3p, hsa-miR-103a-3p, hsa-miR-103b, hsa-miR-106a-3p, hsa-miR-106a-5p, hsa-miR-106b-5p, hsa-miR-107, hsa-miR-10a-3p,
hsa-miR-10a-5p, hsa-miR-10b-5p, hsa-miR-1178-3p, hsa-miR-1184, hsa-miR-1185-1-3p, hsa-miR-1185-2-3p, hsa-miR-1206, hsa-miR-1207-5p, hsa-miR-122-3p, hsa-miR-122-5p, hsa-miR-1226-3p, hsa-miR-1227-5p, hsa-miR-1229-3p, hsa-miR-1233-3p, hsa-miR-1233-5p, hsa-miR-1236-3p, hsa-miR-1237-5p, hsa-miR-1238-3p, hsa-miR-124-3p, hsa-miR-1245a, hsa-miR-1249-5p, hsa-miR-1250-3p, hsa-miR-1252-5p, hsa-miR-1253, hsa-miR-1257,
hsa-miR-125a-3p, hsa-miR-125b-5p, hsa-miR-1261, hsa-miR-1265, hsa-miR-1271-3p, hsa-miR-1273h-5p, hsa-miR-1275, hsa-miR-1276, hsa-miR-1277-5p, hsa-miR-128-3p, hsa-miR-1281, hsa-miR-129-1-3p, hsa-miR-129-2-3p, hsa-miR-129-5p, hsa-miR-1291, hsa-miR-1292-5p, hsa-miR-1294, hsa-miR-1296-3p, hsa-miR-1296-5p, hsa-miR-1301-3p, hsa-miR-1303, hsa-miR-1304-3p, hsa-miR-1306-5p, hsa-miR-130b-5p, hsa-miR-132-3p,
hsa-miR-1321, hsa-miR-133a-3p, hsa-miR-134-5p, hsa-miR-1343-3p, hsa-miR-1343-5p, hsa-miR-136-5p, hsa-miR-140-5p, hsa-miR-143-3p, hsa-miR-143-5p, hsa-miR-1468-3p, hsa-miR-1470, hsa-miR-148a-3p, hsa-miR-148b-3p, hsa-miR-149-3p, hsa-miR-149-5p, hsa-miR-152-3p, hsa-miR-153-3p, hsa-miR-153-5p, hsa-miR-155-5p, hsa-miR-1587, hsa-miR-15a-5p, hsa-miR-15b-5p, hsa-miR-16-5p, hsa-miR-17-5p, hsa-miR-181a-5p,
hsa-miR-181b-5p, hsa-miR-181c-5p, hsa-miR-181d-5p, hsa-miR-1827, hsa-miR-185-5p, hsa-miR-186-5p, hsa-miR-18a-3p, hsa-miR-18a-5p, hsa-miR-18b-5p, hsa-miR-190a-3p, hsa-miR-191-5p, hsa-miR-1910-3p, hsa-miR-1910-5p, hsa-miR-1913, hsa-miR-192-5p, hsa-miR-193b-3p, hsa-miR-193b-5p, hsa-miR-195-5p, hsa-miR-196a-3p, hsa-miR-196a-5p, hsa-miR-197-3p, hsa-miR-1976, hsa-miR-199a-5p, hsa-miR-19a-3p, hsa-miR-19b-3p,
hsa-miR-202-5p, hsa-miR-203a-3p, hsa-miR-203b-3p, hsa-miR-204-5p, hsa-miR-2053, hsa-miR-208a-5p, hsa-miR-208b-5p, hsa-miR-20a-5p, hsa-miR-20b-3p, hsa-miR-20b-5p, hsa-miR-21-5p, hsa-miR-211-5p, hsa-miR-2114-3p, hsa-miR-2116-3p, hsa-miR-214-5p, hsa-miR-215-5p, hsa-miR-216b-5p, hsa-miR-218-5p, hsa-miR-219a-5p, hsa-miR-221-3p, hsa-miR-221-5p, hsa-miR-222-3p, hsa-miR-223-3p, hsa-miR-223-5p, hsa-miR-224-5p,
hsa-miR-2276-3p, hsa-miR-2276-5p, hsa-miR-2277-5p, hsa-miR-2278, hsa-miR-2355-3p, hsa-miR-2392, hsa-miR-23a-5p, hsa-miR-23b-5p, hsa-miR-24-3p, hsa-miR-2467-3p, hsa-miR-25-3p, hsa-miR-26b-5p, hsa-miR-27a-3p, hsa-miR-27b-3p, hsa-miR-27b-5p, hsa-miR-296-3p, hsa-miR-29b-1-5p, hsa-miR-29b-3p, hsa-miR-29c-3p, hsa-miR-302a-3p, hsa-miR-302b-3p, hsa-miR-302c-3p, hsa-miR-302c-5p, hsa-miR-302d-3p, hsa-miR-302e,
hsa-miR-30a-5p, hsa-miR-30b-3p, hsa-miR-30b-5p, hsa-miR-30c-1-3p, hsa-miR-30c-2-3p, hsa-miR-31-3p, hsa-miR-3118, hsa-miR-3120-3p, hsa-miR-3121-5p, hsa-miR-3122, hsa-miR-3124-3p, hsa-miR-3127-3p, hsa-miR-3140-3p, hsa-miR-3141, hsa-miR-3145-5p, hsa-miR-3148, hsa-miR-3150a-3p, hsa-miR-3150b-3p, hsa-miR-3152-5p, hsa-miR-3155a, hsa-miR-3155b, hsa-miR-3157-5p, hsa-miR-3161, hsa-miR-3163, hsa-miR-3165,
hsa-miR-3175, hsa-miR-3176, hsa-miR-3178, hsa-miR-3180, hsa-miR-3180-3p, hsa-miR-3183, hsa-miR-3184-5p, hsa-miR-3192-5p, hsa-miR-3194-3p, hsa-miR-3196, hsa-miR-32-5p, hsa-miR-3202, hsa-miR-320a-3p, hsa-miR-323b-3p, hsa-miR-324-3p, hsa-miR-328-5p, hsa-miR-329-3p, hsa-miR-329-5p, hsa-miR-330-5p, hsa-miR-331-3p, hsa-miR-335-3p, hsa-miR-335-5p, hsa-miR-338-5p, hsa-miR-339-5p, hsa-miR-342-3p,
hsa-miR-342-5p, hsa-miR-34a-5p, hsa-miR-3605-5p, hsa-miR-3609, hsa-miR-361-3p, hsa-miR-3612, hsa-miR-3615, hsa-miR-3619-3p, hsa-miR-362-3p, hsa-miR-362-5p, hsa-miR-3620-3p, hsa-miR-3620-5p, hsa-miR-363-3p, hsa-miR-363-5p, hsa-miR-3650, hsa-miR-365a-3p, hsa-miR-3663-5p, hsa-miR-3665, hsa-miR-367-3p, hsa-miR-3679-3p, hsa-miR-3681-5p, hsa-miR-3682-5p, hsa-miR-3689a-3p, hsa-miR-3689b-3p, hsa-miR-3689c,
hsa-miR-3689d, hsa-miR-3692-3p, hsa-miR-370-5p, hsa-miR-3714, hsa-miR-371a-5p, hsa-miR-371b-5p, hsa-miR-372-3p, hsa-miR-372-5p, hsa-miR-373-3p, hsa-miR-373-5p, hsa-miR-374c-3p, hsa-miR-375-3p, hsa-miR-376a-3p, hsa-miR-376b-3p, hsa-miR-376b-5p, hsa-miR-376c-5p, hsa-miR-378a-5p, hsa-miR-383-3p, hsa-miR-3908, hsa-miR-3909, hsa-miR-3910, hsa-miR-3911, hsa-miR-3913-3p, hsa-miR-3913-5p, hsa-miR-3918,
hsa-miR-3922-3p, hsa-miR-3922-5p, hsa-miR-3925-3p, hsa-miR-3927-3p, hsa-miR-3929, hsa-miR-3934-3p, hsa-miR-3934-5p, hsa-miR-3940-5p, hsa-miR-3941, hsa-miR-3942-3p, hsa-miR-3942-5p, hsa-miR-3973, hsa-miR-3977, hsa-miR-3978, hsa-miR-410-3p, hsa-miR-411-5p, hsa-miR-412-3p, hsa-miR-423-3p, hsa-miR-423-5p, hsa-miR-424-5p, hsa-miR-4251, hsa-miR-4252, hsa-miR-4257, hsa-miR-4258, hsa-miR-4259,
hsa-miR-4260, hsa-miR-4262, hsa-miR-4264, hsa-miR-4266, hsa-miR-4270, hsa-miR-4271, hsa-miR-4276, hsa-miR-4284, hsa-miR-4287, hsa-miR-4289, hsa-miR-4292, hsa-miR-4306, hsa-miR-431-5p, hsa-miR-4310, hsa-miR-4311, hsa-miR-4316, hsa-miR-4324, hsa-miR-4325, hsa-miR-4328, hsa-miR-433-3p, hsa-miR-4428, hsa-miR-4433a-3p, hsa-miR-4433b-3p, hsa-miR-4438, hsa-miR-4441,
hsa-miR-4445-5p, hsa-miR-4446-5p, hsa-miR-4447, hsa-miR-4450, hsa-miR-4453, hsa-miR-4455, hsa-miR-4458, hsa-miR-4462, hsa-miR-4467, hsa-miR-4468, hsa-miR-4469, hsa-miR-4471, hsa-miR-4472, hsa-miR-4477b, hsa-miR-4478, hsa-miR-4480, hsa-miR-4481, hsa-miR-4485-5p, hsa-miR-4488, hsa-miR-4492, hsa-miR-4498, hsa-miR-4500, hsa-miR-4501, hsa-miR-4504, hsa-miR-4505,
hsa-miR-4507, hsa-miR-450a-1-3p, hsa-miR-450b-5p, hsa-miR-4510, hsa-miR-451b, hsa-miR-452-3p, hsa-miR-4524a-3p, hsa-miR-4524a-5p, hsa-miR-4524b-5p, hsa-miR-4525, hsa-miR-4533, hsa-miR-4537, hsa-miR-4538, hsa-miR-4540, hsa-miR-455-3p, hsa-miR-4634, hsa-miR-4635, hsa-miR-4640-3p, hsa-miR-4644, hsa-miR-4646-3p, hsa-miR-4649-5p, hsa-miR-4650-3p, hsa-miR-4651, hsa-miR-4656, hsa-miR-4660,
hsa-miR-4662a-5p, hsa-miR-4664-5p, hsa-miR-4665-5p, hsa-miR-4667-3p, hsa-miR-4668-5p, hsa-miR-4675, hsa-miR-4676-5p, hsa-miR-4680-5p, hsa-miR-4685-3p, hsa-miR-4687-3p, hsa-miR-4688, hsa-miR-4690-3p, hsa-miR-4691-5p, hsa-miR-4695-3p, hsa-miR-4695-5p, hsa-miR-4697-5p, hsa-miR-4703-5p, hsa-miR-4706, hsa-miR-4711-5p, hsa-miR-4716-5p, hsa-miR-4719, hsa-miR-4722-3p, hsa-miR-4723-3p, hsa-miR-4723-5p, hsa-miR-4725-3p,
hsa-miR-4727-5p, hsa-miR-4728-5p, hsa-miR-4731-3p, hsa-miR-4731-5p, hsa-miR-4735-3p, hsa-miR-4736, hsa-miR-4738-3p, hsa-miR-4739, hsa-miR-4741, hsa-miR-4744, hsa-miR-4745-5p, hsa-miR-4747-5p, hsa-miR-4749-5p, hsa-miR-4753-3p, hsa-miR-4756-3p, hsa-miR-4756-5p, hsa-miR-4757-5p, hsa-miR-4763-3p, hsa-miR-4764-5p, hsa-miR-4766-3p, hsa-miR-4768-5p, hsa-miR-4771, hsa-miR-4776-5p, hsa-miR-4778-3p, hsa-miR-4779,
hsa-miR-4782-3p, hsa-miR-4784, hsa-miR-4786-3p, hsa-miR-4789-5p, hsa-miR-4793-5p, hsa-miR-4797-3p, hsa-miR-4799-5p, hsa-miR-4800-5p, hsa-miR-4801, hsa-miR-483-5p, hsa-miR-484, hsa-miR-486-3p, hsa-miR-488-3p, hsa-miR-491-3p, hsa-miR-491-5p, hsa-miR-493-5p, hsa-miR-494-3p, hsa-miR-495-3p, hsa-miR-495-5p, hsa-miR-497-5p, hsa-miR-499a-3p, hsa-miR-499b-3p, hsa-miR-5001-3p, hsa-miR-5001-5p, hsa-miR-5008-5p,
hsa-miR-500a-3p, hsa-miR-500b-5p, hsa-miR-501-5p, hsa-miR-5010-5p, hsa-miR-5011-5p, hsa-miR-502-5p, hsa-miR-503-5p, hsa-miR-504-5p, hsa-miR-5047, hsa-miR-505-5p, hsa-miR-508-3p, hsa-miR-508-5p, hsa-miR-5089-3p, hsa-miR-5090, hsa-miR-5091, hsa-miR-5093, hsa-miR-510-3p, hsa-miR-512-3p, hsa-miR-513a-5p, hsa-miR-513b-3p, hsa-miR-513b-5p, hsa-miR-514b-5p, hsa-miR-515-5p, hsa-miR-516a-3p, hsa-miR-516b-3p,
hsa-miR-5186, hsa-miR-518a-5p, hsa-miR-5192, hsa-miR-5193, hsa-miR-5195-5p, hsa-miR-5196-3p, hsa-miR-5196-5p, hsa-miR-519a-3p, hsa-miR-519b-3p, hsa-miR-519c-3p, hsa-miR-519d-3p, hsa-miR-519d-5p, hsa-miR-519e-5p, hsa-miR-520a-3p, hsa-miR-520b-3p, hsa-miR-520c-3p, hsa-miR-520d-3p, hsa-miR-520e-3p, hsa-miR-520g-3p, hsa-miR-520h, hsa-miR-525-3p, hsa-miR-526b-3p, hsa-miR-527, hsa-miR-542-3p, hsa-miR-545-3p,
hsa-miR-548aa, hsa-miR-548ae-3p, hsa-miR-548ah-3p, hsa-miR-548ah-5p, hsa-miR-548aj-3p, hsa-miR-548aj-5p, hsa-miR-548am-3p, hsa-miR-548an, hsa-miR-548ap-3p, hsa-miR-548aq-3p, hsa-miR-548aw, hsa-miR-548az-5p, hsa-miR-548c-3p, hsa-miR-548f-5p, hsa-miR-548g-5p, hsa-miR-548j-3p, hsa-miR-548l, hsa-miR-548n, hsa-miR-548t-3p, hsa-miR-548t-5p, hsa-miR-548x-3p, hsa-miR-548x-5p, hsa-miR-550a-3-5p, hsa-miR-550a-5p, hsa-miR-552-3p,
hsa-miR-552-5p, hsa-miR-556-5p, hsa-miR-5581-3p, hsa-miR-5582-3p, hsa-miR-5584-3p, hsa-miR-5589-5p, hsa-miR-561-5p, hsa-miR-564, hsa-miR-568, hsa-miR-5685, hsa-miR-5688, hsa-miR-5690, hsa-miR-5693, hsa-miR-5695, hsa-miR-5698, hsa-miR-5699-5p, hsa-miR-570-3p, hsa-miR-571, hsa-miR-5739, hsa-miR-574-5p, hsa-miR-575, hsa-miR-5787, hsa-miR-579-3p, hsa-miR-583, hsa-miR-586,
hsa-miR-599, hsa-miR-603, hsa-miR-605-3p, hsa-miR-6072, hsa-miR-6077, hsa-miR-608, hsa-miR-6083, hsa-miR-610, hsa-miR-6124, hsa-miR-6126, hsa-miR-6127, hsa-miR-6129, hsa-miR-6130, hsa-miR-6132, hsa-miR-6133, hsa-miR-615-3p, hsa-miR-616-5p, hsa-miR-619-5p, hsa-miR-625-5p, hsa-miR-629-3p, hsa-miR-634, hsa-miR-640, hsa-miR-642a-5p, hsa-miR-646, hsa-miR-6499-3p,
hsa-miR-650, hsa-miR-6507-3p, hsa-miR-6509-5p, hsa-miR-6511a-5p, hsa-miR-6511b-5p, hsa-miR-6513-3p, hsa-miR-6513-5p, hsa-miR-6514-3p, hsa-miR-6515-3p, hsa-miR-6515-5p, hsa-miR-6516-5p, hsa-miR-653-5p, hsa-miR-657, hsa-miR-660-3p, hsa-miR-661, hsa-miR-664a-3p, hsa-miR-664b-3p, hsa-miR-665, hsa-miR-670-3p, hsa-miR-6721-5p, hsa-miR-6727-3p, hsa-miR-6728-3p, hsa-miR-6729-5p, hsa-miR-6731-5p, hsa-miR-6737-5p,
hsa-miR-6738-3p, hsa-miR-6741-5p, hsa-miR-6742-3p, hsa-miR-6743-5p, hsa-miR-6744-3p, hsa-miR-6745, hsa-miR-6747-3p, hsa-miR-6747-5p, hsa-miR-6748-3p, hsa-miR-6749-3p, hsa-miR-6749-5p, hsa-miR-6752-3p, hsa-miR-6752-5p, hsa-miR-6754-5p, hsa-miR-6756-3p, hsa-miR-6758-3p, hsa-miR-6758-5p, hsa-miR-6759-3p, hsa-miR-676-3p, hsa-miR-6760-5p, hsa-miR-6763-5p, hsa-miR-6766-3p, hsa-miR-6767-3p, hsa-miR-6769b-3p, hsa-miR-6770-5p,
hsa-miR-6775-3p, hsa-miR-6775-5p, hsa-miR-6776-5p, hsa-miR-6777-5p, hsa-miR-6778-3p, hsa-miR-6778-5p, hsa-miR-6779-5p, hsa-miR-6780a-3p, hsa-miR-6780a-5p, hsa-miR-6780b-5p, hsa-miR-6783-3p, hsa-miR-6783-5p, hsa-miR-6785-5p, hsa-miR-6787-3p, hsa-miR-6788-5p, hsa-miR-6791-3p, hsa-miR-6791-5p, hsa-miR-6792-3p, hsa-miR-6793-5p, hsa-miR-6795-3p, hsa-miR-6796-3p, hsa-miR-6797-5p, hsa-miR-6798-5p, hsa-miR-6799-5p, hsa-miR-6802-3p,
hsa-miR-6804-5p, hsa-miR-6805-5p, hsa-miR-6807-5p, hsa-miR-6808-5p, hsa-miR-6809-3p, hsa-miR-6811-3p, hsa-miR-6811-5p, hsa-miR-6812-5p, hsa-miR-6814-5p, hsa-miR-6815-3p, hsa-miR-6816-5p, hsa-miR-6817-3p, hsa-miR-6819-3p, hsa-miR-6819-5p, hsa-miR-6823-3p, hsa-miR-6825-5p, hsa-miR-6826-3p, hsa-miR-6829-3p, hsa-miR-6829-5p, hsa-miR-6831-5p, hsa-miR-6832-3p, hsa-miR-6832-5p, hsa-miR-6833-3p, hsa-miR-6834-3p, hsa-miR-6836-3p,
hsa-miR-6836-5p, hsa-miR-6838-3p, hsa-miR-6838-5p, hsa-miR-6842-5p, hsa-miR-6843-3p, hsa-miR-6845-3p, hsa-miR-6847-3p, hsa-miR-6847-5p, hsa-miR-6848-3p, hsa-miR-6849-5p, hsa-miR-6852-3p, hsa-miR-6852-5p, hsa-miR-6853-3p, hsa-miR-6856-5p, hsa-miR-6857-5p, hsa-miR-6859-3p, hsa-miR-6865-3p, hsa-miR-6867-5p, hsa-miR-6870-3p, hsa-miR-6870-5p, hsa-miR-6871-5p, hsa-miR-6873-3p, hsa-miR-6873-5p, hsa-miR-6875-3p, hsa-miR-6877-3p,
hsa-miR-6878-3p, hsa-miR-6878-5p, hsa-miR-6880-5p, hsa-miR-6881-3p, hsa-miR-6883-5p, hsa-miR-6884-3p, hsa-miR-6885-5p, hsa-miR-6887-3p, hsa-miR-6889-3p, hsa-miR-6889-5p, hsa-miR-6890-3p, hsa-miR-6891-3p, hsa-miR-6892-3p, hsa-miR-6893-5p, hsa-miR-6894-5p, hsa-miR-6895-3p, hsa-miR-6895-5p, hsa-miR-7-1-3p, hsa-miR-7-2-3p, hsa-miR-7-5p, hsa-miR-708-5p, hsa-miR-7106-5p, hsa-miR-7108-3p, hsa-miR-7110-3p, hsa-miR-7110-5p,
hsa-miR-7111-3p, hsa-miR-7111-5p, hsa-miR-7114-5p, hsa-miR-7151-3p, hsa-miR-7153-3p, hsa-miR-7154-3p, hsa-miR-7154-5p, hsa-miR-7155-5p, hsa-miR-7157-5p, hsa-miR-7158-3p, hsa-miR-7162-5p, hsa-miR-744-5p, hsa-miR-759, hsa-miR-762, hsa-miR-764, hsa-miR-765, hsa-miR-766-3p, hsa-miR-766-5p, hsa-miR-767-5p, hsa-miR-7703, hsa-miR-7844-5p, hsa-miR-7847-3p, hsa-miR-7849-3p, hsa-miR-7850-5p, hsa-miR-7856-5p,
hsa-miR-7974, hsa-miR-7977, hsa-miR-8059, hsa-miR-8073, hsa-miR-8079, hsa-miR-8085, hsa-miR-8485, hsa-miR-874-5p, hsa-miR-875-5p, hsa-miR-877-3p, hsa-miR-887-5p, hsa-miR-889-5p, hsa-miR-9-5p, hsa-miR-92a-2-5p, hsa-miR-92a-3p, hsa-miR-92b-3p, hsa-miR-93-5p, hsa-miR-939-3p, hsa-miR-939-5p, hsa-miR-940, hsa-miR-98-3p, hsa-miR-98-5p, hsa-miR-99b-5p

microRNA set: visual perception (GO:0007601)
